# Ocular toxoplasmosis

Organism: Homo sapiens
Source: Enrichr library Rare Diseases AutoRIF Gene Lists
Set type: genes associated with a disease
Resource: https://amp.pharm.mssm.edu/geneshot/

Genes (155):
CXCR3, TG, IL17A, KIR3DS1, CD86, IL6, SIX6, FRY, NOD2, BOLL, NOX4, HDAC1, ANXA1, CXCR4, PIP, CAST, RB1, ATG7, MICA, GAN, KIT, TLR2, ICAM1, CXCL10, GDNF,
TES, TLE5, RAN, CCL4, TLR9, INVS, BAX, ERG, MARS1, PPIA, TJP1, IL10, HSP90B1, POMC, C3, RAB3GAP1, MIP, CD40, ALCAM, OAT, PTK2, HP, PRKN, SOCS2, TOX4,
CXCR2, CCL2, IL13, NGF, KIR2DS1, NODAL, REN, ABCA4, IL1B, MAL, TNF, ATG5, PSD, RET, TGFB1, EPCAM, CCL3, UHRF1, SMS, CRP, TGFB2, FAS, CXCL8, MARCO, FASLG,
CPTP, COL2A1, DNMT1, FOXP3, FUS, IL27RA, TLR4, ABO, ITCH, CXCR5, CD80, POLE, PI3, E2F1, PALM, MIF, PVR, SRI, IL33R, ACE, C2, ICOS, MYD88, BECN1, CBS,
EGFR, NOS2, BAG1, SRF, KIR3DL1, CD4, RPE, PRL, IL27, VEGFA, CFP, FES, HLA-B, STAR, CXCL9, ABR, MAG, CCR7, DAO, CXCL2, GFAP, CCL5, IFNG, CXCL1, KLHL27,
BCR, CD14, BAD, HLA-A, ANG, BEST1, IL1A, IL33, TLR5, HLA-C, SAG, CCL21, IL17C, ITGA4, BDNF, GAL, KIR2DL3, P2RX7, ERAP2, LUM, CCL11, AVIL, CCR5, ERAP1, CD274,
CD68, NRL, CTNS, HDAC3, ARC
